# luminal surveillance complex

Organism: Canis lupus familiaris
Source: Gene Ontology annotations
Aspect: cellular component
Evidence codes: IEA electronic annotation

A multiprotein complex that recognizes ERAD-luminal misfolded substrates and brings them to the ubiquitination/extraction machinery. In yeast, this complex consists of Yos9p, Kar2p and Hrd3p proteins.

Genes annotated directly (1):
- ERLEC1 (endoplasmic reticulum lectin 1): part of, IEA

Identifier: GO:0034099
Parent terms: is a endoplasmic reticulum protein-containing complex; part of endoplasmic reticulum lumen
